Organism: Homo sapiens
Source: Harmonizome dataset HMDB Metabolites of Enzymes
Set type: metabolite
Association: protein-metabolite associations by manual literature curation
Measurement: association by literature curation

Genes (34):
MOGAT1, PNPLA4, CPT1A, APOB, PLB1, MOGAT2, LIPC, DGAT2, CPT2, LIPF, CEL, MGLL, DGAT1, CD36, APOA4, APOA5, CETP, LPL, APOC3, LIPE, P4HB, MOGAT3, PNLIPRP1, APOE, PNLIPRP2,
SLC27A1, PNLIP, LIPG, PNPLA3, CES1, APOA1, LIPA, MTTP, CPT1B

Gene set: TG(22:2(13Z,16Z)/18:3(9Z,12Z,15Z)/20:4(8Z,11Z,14Z,17Z))
Link: http://www.hmdb.ca/metabolites/HMDB54576
